# sulfur oxidation

Organism: Rattus norvegicus
Source: Gene Ontology annotations
Aspect: biological process
Evidence codes: IDA direct assay; IEA electronic annotation; ISO sequence orthology; ISS sequence or structural similarity

The chemical reactions and pathways resulting the addition of oxygen to elemental sulfur.

Genes annotated directly (6):
- Mical3 (microtubule associated monooxygenase, calponin and LIM domain containing 3): involved in, IEA
- Cyp3a2 (cytochrome P450, family 3, subfamily a, polypeptide 2): involved in, IDA PMID:10411567
- Mical2 (microtubule associated monooxygenase, calponin and LIM domain containing 2): involved in, ISS; IEA; ISO
- Mical1 (microtubule associated monooxygenase, calponin and LIM domain containing 1): involved in, ISS; IEA; ISO
- Fmo2 (flavin containing dimethylaniline monoxygenase 2): involved in, ISO
- Fmo1 (flavin containing dimethylaniline monoxygenase 1): involved in, IEA; ISO

Identifier: GO:0019417
Synonyms: sulphur oxidation
Parent terms: is a sulfur compound metabolic process
